# regulation of response to osmotic stress

Organism: Caenorhabditis elegans
Source: Gene Ontology annotations
Aspect: biological process
Evidence codes: IGI genetic interaction; IMP mutant phenotype

Any process that modulates the rate or extent of the response to osmotic stress.

Genes annotated directly (1):
- nhr-1 (Nuclear hormone receptor family member nhr-1;Nuclear receptor domain-containing protein): involved in, IGI with daf-2 PMID:30514845; IMP PMID:30514845

Identifier: GO:0047484
Parent terms: is a regulation of response to stress
Regulates: regulates response to osmotic stress
